Disease: Malignant neoplasm of thyroid
Species: Homo sapiens
Database: DisGeNET, curated associations
UMLS: C0007115
Class: Neoplastic Process

Associated genes (5):
- BRAF (B-Raf proto-oncogene, serine/threonine kinase): score 0.40; CGI; 0 papers
- RET (ret proto-oncogene): score 0.40; CGI; 0 papers
- KRAS (KRas proto-oncogene, GTPase): score 0.37; CGI; 0 papers
- PRKAR1A (protein kinase cAMP-dependent type I regulatory subunit alpha): score 0.35; CGI; 0 papers
- NRAS (NRAS proto-oncogene, GTPase): score 0.33; CGI; 0 papers
